Organism: Homo sapiens
Source: Enrichr library Tissue Protein Expression from ProteomicsDB
Set type: proteins with high abundance in a cell line or tissue by mass spectrometry
Resource: https://www.proteomicsdb.org/

Genes (301):
ABCB4, ABCC5, ACSBG1, ADAMTS3, ADGRG3, ADGRV1, ADIPOR2, ALG10, ALKBH4, AMIGO2, ANKRD30B, ANKRD30BL, ANKRD36C, ANKRD52, ANP32D, AP1S3, AP4S1, AQP6, ARID3B, ARID4B, ASB6, ASH1L, ATAD2B, B3GALNT2, B4GALNT3,
BACE1, BARX1, BEX4, BLTP2, BRD8, BUB1, BUB1B, C1orf56, CBY3, CCDC126, CCDC91, CDC14B, CDC20, CDK13, CENPM, CEP43, CEP55, CHKA, CLEC1A, CLNK, CMKLR2, CNIH3, CNTF, COL21A1, CPLX3,
CRMP1, DCP1B, DCX, DDX19A, DENND1B, DENND5A, DICER1, DLGAP5, DNAH10, DNLZ, DUSP12, DUSP28, E2F3, ECD, ECE2, EFCAB5, EFHB, ELAPOR1, ELAVL3, ENPP3, ERCC6L, ERO1B, ESPNL, EYA3, F8A1,
FAM181A, FAM187A, FAM27D1, FANCA, FBXL5, FBXO44, FEM1B, FER1L6-AS1, FKRP, FOLH1, FRY, FUNDC1, FZD3, GABARAPL1, GAN, GBP4, GET1, GIGYF1, GMEB2, GNAT1, GPR162, GPR174, GRIP1, GSC2, GTPBP3,
HAS3, HAUS6, HELB, HEMK1, HPDL, HUS1, ID2, IGHMBP2, IKBKE-AS1, IKZF2, INSRR, IQCH, IRX3, ISL2, KCNF1, KCNH7, KCNMB3, KCTD19, KDM2A, KDM5D, KIF1A, KLHL1, KLHL11, KLHL24, L3MBTL4,
LONRF3, LPIN3, LRRC8E, MAD2L1BP, MAGEA4, MAP7D3, MARCHF11, MCFD2, MCL1, MED21, METTL21A, MFHAS1, MGRN1, MICAL2, MICB, MOS, MPP2, MS4A7, MTCL2, MTLN, N4BP2, NAB2, NAF1, NANOS1, NANP,
NCOA7, NDFIP1, NDST1, NEURL4, NKX2-8, NLRP1, NLRP2, NOL9, NRAP, NSRP1, NUAK1, OMA1, OR52N5, OR52Z1, OR56B2, OSMR, PCDHAC2, PCDHGA5, PDE11A, PDE5A, PDSS1, PERP, PEX13, PHF23, PIK3R5,
PITPNM1, PLEKHG7, PMS1, POLB, POLE, POLR3K, POMGNT1, POP5, POU3F3, PPIL2, PPM1E, PPRC1, PRDM2, PRKAR1B, PRRC2A, PRRT2, PTP4A1, PTPN2, PUM2, RAB41, RAD9A, RAPGEFL1, RASGEF1C, RB1CC1, RBM33,
RCC1L, REL, RERE, RNF32, RNF32-DT, RPP38, RPS6KC1, RSRC2, SBNO2, SBSN, SENP6, SETD1A, SETDB1, SEZ6L2, SIGLEC12, SLBP, SLC10A7, SLC12A7, SLC23A2, SLC2A3, SLC30A9, SLC35D2, SLC36A4, SLC39A7, SLFN12L,
SLIT3, SMARCA1, SMARCAL1, SMG5, SNRNP25, SOST, SPMIP2, SPOCK2, SPRY4, ST3GAL3, STAMBPL1, STC1, TAF1C, TAF4, TANC2, TAP2, TBC1D1, TBC1D10A, TBX15, TC2N, TCTN3, TDP1, TEX9, TFPI, TIGD2,
TIPE1, TM4SF18, TM4SF20, TMCC3, TMEM131, TNFRSF11A, TNFSF12, TNNT2, TP53, TP53BP2, TRIM9, TRMT61B, TRPC6, TRPC7, TTC33, TTI2, TTK, TUSC2, TUT4, TXNDC15, UBE3B, USP22, USP44, UTP4, WAC,
WDCP, WDR62, WNT9B, WRAP53, ZBTB10, ZFTRAF1, ZFYVE9, ZMYM1, ZNF10, ZNF137P, ZNF217, ZNF324, ZNF404, ZNF425, ZNF43, ZNF430, ZNF469, ZNF552, ZNF578, ZNF581, ZNF687, ZNF7, ZNF761, ZNF865, ZNFX1,
ZYG11A

Set: NCI-H23 cell
